hsa-miR-4461
Homo sapiens, Harmonizome dataset TargetScan Predicted Nonconserved microRNA Targets

Link: http://www.targetscan.org/cgi-bin/targetscan/vert_70/targetscan.cgi?mirg=hsa-miR-4461
Set type: microRNA
Association: target gene-microRNA associations predicted using nonconserved miRNA seed sequences
Measurement: association by computational motif search

Genes (274):
CHMP2B NPHS1 FMO5 XAGE1B PCK2 CMPK1 KCNMB3 XAGE5 DDHD1 PUS7L GDA SNHG28 RNASEH2B SYT14 UPB1 MIPOL1 LMOD2 MMP8 ZNF26 RABL3 CYP3A7 CAPN5 ERICH4 NECAB1 C8orf34
HDAC8 SLC5A12 LRCH1 RASSF8 PGM3 LAT RHOXF2B FBXO5 SPTSSA ETS2 RHOXF2 AP3B1 GPAM PRMT2 CENPO TRUB2 NAAA HSF2 BIRC2 DNAJC19 BTN2A1 EPS8L3 GOLM1 THAP2 METTL21A
CCNP SFRP4 C8orf88 PRDX4 TMPPE QPCTL TIAM1 SP100 TRAF6 HERPUD2 ZDHHC13 KBTBD6 ABHD17B EHHADH CD1A SDAD1 PEX13 TMEM237 PROZ INHA TMEM131 STRA6 RFPL4B ZNF782 SLC12A1
PABPC4L ZNF831 HNRNPLL CCR9 COL5A2 RNASEK TMPRSS11E ACRV1 RPS27 PRDM9 HS6ST2 DPY19L4 AKTIP FREM1 MTMR9 LGALS3 LILRB5 GTF2F1 LILRB1 KIF13B IL13RA2 OR9Q2 TCEAL7 PLA2G4A PTPRM
TRDN C1D KCTD4 STRADB SKA2 ERCC6 HSPA8 CTSW C16orf90 WIF1 ZSCAN31 MRI1 LIX1 GCLM TBX22 TAB2 TBK1 EGFR CYP3A4 RPGRIP1L XAF1 GUCY1A1 FNDC1 TM6SF1 SAMTOR
WDR33 MRO RNF170 MFAP5 ODF2L RFTN2 MTARC1 ADA ADD3 FSD1L LINC03042 SI MAN2B2 PRR15 PLPP5 DZANK1 HAPLN3 C1QTNF6 KIAA0040 SLC22A10 ADGRE1 PBOV1 STK26 CYC1 TLR3
LACC1 SCP2 FBXO2 TEX26 ZFP30 NLRP1 TSPYL1 FAM25C FAM25G ANKRD50 PIWIL3 BRWD3 ABCA5 FAM25BP MGA COL5A1 ARLN CD53 BTLA ZNF326 TEX2 PSORS1C2 TRIM54 NETO2 DSC3
MS4A2 PTCHD4 APOA4 ITM2C KCNE1 FTSJ1 SWAP70 BAZ1A COIL PLEKHA1 PAK6 LAYN ZBTB1 CFH ARL11 SUMO2 PCDHB14 RPL3 MYBL1 ARPP21 CLDN16 CASQ2 ABI1 TAF9B TSEN15
TFAM ZNF480 VEPH1 MAP3K20 ANGPTL3 CLCN6 CFTR IL20RA CCDC126 APLP2 EPS15L1 CREBRF SUMO4 MIB1 GPR63 AEBP2 NR1D2 SIRPB1 PCDHB4 GNPNAT1 SFXN5 MICALL2 CEP63 VTA1 SVIL
NCAM2 LHFPL3 SMAP1 PDE6G TAF8 STAG3L4 ZNF100 DIAPH2 ZNF236 ERAP1 HIF3A CTSV PRDM7 KLC4 SEPTIN14 LNPK SHISA9 BMPR1A ZNF90 SEC24D THNSL1 SIRT3 VPS26A EMC1 ADAM10
INSL4 TMEM106B RSPH4A ZNF605 C5orf47 TBX3 DPM1 CDC37L1 ARID4A ITSN1 MFSD11 EDNRB SULF1 CCL16 ARGFX RWDD4 DCTN5 GPR83 SAMD12 PGRMC1 CCDC146 VPS37A C22orf23 UBFD1
